Relations of Homo sapiens CA12 in MSigDB transcription factor motif sets, through Pathway Commons

CA12 has its expression controlled by ATF3; HNF4A; LEF1.